Organism: Homo sapiens
Source: ChEA3 tissue library, osteoblast
Content: genes co-expressed with the factor in samples of this tissue

Co-expressed genes (300):
HDAC4, AUTS2, CHRD, RHOBTB2, CRTC3, KAZN, WASF2, DOK6, FXYD1, ARHGAP21, RP11-266L9.6, ABCC1, TIMP2, CMKLR1, MADD, ST6GALNAC2, ZNF664, SCML2P2, STK24, PAX1, ZNF34, OLFML2A, HTRA3, KLF4, JAM3,
IGF1R, ZMIZ1, KCND3, IGFBP5, SLC23A2, OLFML1, SLC5A9, HS6ST1, RP11-266L9.3, RBSN, ELMO2, ALDH3A2, RP11-96C23.11, PHF2, MAP3K3, S100P, PRRX1, ARHGAP17, ZNF300P1, ZIC4, ZIC1, MROH8, TEAD1, GUCY1B1, MDFIC,
SNX21, KANSL3, FLRT3, ATP11A, WDR82, CDC50B, RP11-310H4.6, BMS1P3, PLXNA2, KIF28P, C11orf87, SLC12A1, ZNF142, ANO2, SPSB4, FGF9, NGEF, USP25, MN1, PYGO2, NEO1, HEATR6, DAG1, COL14A1, SKI,
SMTNL2, PLPP3, SIK2, PIP4K2B, TNXB, TUBBP6, FOXC1, RAF1, PDZD4, GHR, TGM5, ADCY2, KLF3, IL18RAP, PRDM2, DNAJC27, NOD1, MEGF9, ZBTB14, C22orf23, TSSK4, ADNP, PTGER4, SESTD1, INSYN1,
SLC1A7, WDR35, CIC, FGF7, KLHL13, GPATCH8, PLXNA4, IVNS1ABP, VWA5A, ATG9A, ARHGAP23, AOC3, IGF1, C6orf89, ADGRA3, FAM110B, SLC30A1, INO80, PODN, SHISAL1, ATXN1L, CEP68, SLC2A12, AC093838.4, RFX2,
ALCAM, GNAL, PIWIL4, MTNR1B, SLC44A2, MLXIPL, CCNI, EYA4, MYO5B, BICRAL, CNTNAP2, FGFR3, RBMS1, CBX3P2, PRKD3, DNAH10OS, ANKS6, SOX6, ROCK2, HLF, GALNT1, AGAP1, HIVEP1, PNMA1, CAMK1D,
STK17A, AMER1, ANO8, TRABD2B, NFRKB, CCDC97, HSPG2, PGAP1, ZNF503, ZC3H12B, GPR161, CYYR1, DCST2, TMEM100, ZBED3, CTCF, CROT, PTPRG, SP1, ZNF521, MYLK4, FMOD, LEPR, ZNF704, NR2C2,
IQSEC1, ZNF300, ZFTA, PTN, ZMYND11, ANKRD13B, NAB1, DAGLA, NLRX1, JAKMIP3, ASPRV1, ATG16L1, TMEM184A, TEX21P, GPC3, RASSF2, PPP2R1B, ZFP3, PTPN21, ITGA9, HS6ST2, FYRD1, OVGP1, ZKSCAN8P1, LRSAM1,
MDGA1, TMOD3, PROSER2, GLIS2, RP11-1K3.1, PALM, ADSS2, TSTD2, HGSNAT, SLIT3, NPR3, SYNDIG1, PHC1, RANBP9, FGF17, MED12, SH3RF3, LURAP1L, ECRG4, POU6F1, DNAJC14, TRPA1, BTC, RP11-795F19.5, EGFL6,
AHNAK, MTHFD1L, ZNF621, RP4-816N1.8, ZNF607, SLITRK6, PCDHGB7, CREBBP, ANK2, RCAN2, C1QTNF3, PRRC2B, RSPO2, AC132008.1, FGF18, RP11-146E23.2, TMEM50A, NPNT, NCOA6, SDHDP6, GPR20, OR8G5, ATP5PBP5, KIAA0232, POGLUT3,
ALG9, FARP1, PDE4A, PEBP4, FNDC1, UBTD2, PAQR5, SSUH2, ARHGEF10, FRMD4B, CPT1A, PRDM6, DTX4, LAMP5, FAM3D, CPSF7, CXXC5, ZFP69, FAM20B, CAMKK2, FBXL7, HSPB2, SULF2, PLCE1, FAT4,
IL18R1, DGKD, PDE8B, METTL4, CDK5RAP2, THEM5, DPP3P2, DDAH2, NMBR, ZNF502, PER3, KIAA1217, PDE8A, SYT11, TLL2, TNRC6C, RNASEL, FHDC1, HMCN1, AQP3, ANKFY1, TFAMP1, JOSD1, TMEM43, ZNF501

Transcription factor: ZNF592 (zinc finger protein 592)
